Curated Gene Ontology annotations of one organism
Evidence codes: ISS sequence or structural similarity

host cell plasma membrane (cellular component, GO:0020002)
- gag-pol (Gag-Pol polyprotein): located in, ISS
- env (Envelope glycoprotein gp160): located in, ISS
- gag (Gag polyprotein): located in, ISS

virion membrane (cellular component, GO:0055036)
- gag: located in, ISS

clathrin-dependent endocytosis of virus by host cell (biological process, GO:0075512)
- env: involved in, ISS

fusion of virus membrane with host plasma membrane (biological process, GO:0019064)
- env: involved in, ISS

viral protein processing (biological process, GO:0019082)
- env: involved in, ISS

virion attachment to host cell (biological process, GO:0019062)
- env: involved in, ISS

Organism: Human immunodeficiency virus type 1 (NDK ISOLATE)
